# P3HR1

Organism: Homo sapiens
Source: Harmonizome dataset CCLE Cell Line Gene Mutation Profiles
Set type: cell line
Association: gene-cell line associations by mutation of gene in cell line
Measurement: gene mutation by hybrid capture sequencing

Genes (115):
ABCA3, ADAM12, ADAM17, ADAM28, ADGRG4, AFF1, AGAP2, AKAP12, AKAP9, ATR, BAX, BCL2L11, BCL3, BCR, BMP2K, BRD2, BRD4, CACNB2, CARD11, CBFA2T3, CHD1, CIC, CLTCL1, CNTN6, CUBN,
CXCR4, CYP27B1, DOCK3, DST, DTX1, DYRK1A, EDN1, EEF1D, EIF4A1, EP300, EPHA6, ERBB3, ETV1, FANCE, FAS, FGFR3, FGR, FLI1, FN1, FOXP1, GPHN, GRIA3, GUCY2C, HECW1, HIF1A,
ILK, ITGA5, ITPR2, JUNB, KAT6B, KLK7, LYN, LZTR1, MAP3K1, MAP3K14, MAP3K2, MAP3K5, MAPK10, MN1, MSH3, MTMR11, MYC, NACA, NCAM1, NEK3, NEXMIF, NLRP3, NPRL2, NR1H2, NR4A3,
NUTM1, PAX3, PDE4DIP, PDGFB, PGR, PIK3C2G, PIK3R1, PIK3R4, PLCG1, PMS1, PPARG, PRKCI, PRKDC, PRKG1, PTEN, RAPGEF2, RASGRF1, RBPJ, ROBO1, RPS6KA5, RPS6KL1, SEPTIN9, SLC45A3, SMARCA4, STARD3,
STAT5A, STAT6, STK25, STK31, TAOK3, TIE1, TMEM123, TP53, TSSK3, TSSK4, TTBK1, TTN, USP6, VEGFC, WDHD1
